# ventricular cardiac muscle cell action potential

Organism: Homo sapiens
Source: Harmonizome dataset GO Biological Process Annotations 2025
Set type: biological process
Association: gene-biological process associations from curated gene annotations
Measurement: association by literature curation

An action potential that occurs in a ventricular cardiac muscle cell. (Gene Ontology, GO_0086005)

Genes (18):
- ANK2 (ankyrin 2)
- CAV3 (caveolin 3)
- DLG1 (discs large MAGUK scaffold protein 1)
- GPD1L (glycerol-3-phosphate dehydrogenase 1 like)
- KCNE1 (potassium voltage-gated channel subfamily E regulatory subunit 1)
- KCNE2 (potassium voltage-gated channel subfamily E regulatory subunit 2)
- KCNE3 (potassium voltage-gated channel subfamily E regulatory subunit 3)
- KCNE4 (potassium voltage-gated channel subfamily E regulatory subunit 4)
- KCNE5 (potassium voltage-gated channel subfamily E regulatory subunit 5)
- KCNH2 (potassium voltage-gated channel subfamily H member 2)
- KCNJ8 (potassium inwardly rectifying channel subfamily J member 8)
- KCNQ1 (potassium voltage-gated channel subfamily Q member 1)
- NEDD4L (NEDD4 like E3 ubiquitin protein ligase)
- PKP2 (plakophilin 2)
- RYR2 (ryanodine receptor 2)
- SCN3B (sodium voltage-gated channel beta subunit 3)
- SCN5A (sodium voltage-gated channel alpha subunit 5)
- SNTA1 (syntrophin alpha 1)

Link: http://amigo.geneontology.org/amigo/term/GO:0086005
